Organism: Homo sapiens
Source: miEAA, NPInter mature

microRNAs (14):
hsa-miR-130a-3p, hsa-miR-23a-3p, hsa-miR-15b-3p, hsa-miR-30c-2-3p, hsa-miR-570-3p, hsa-miR-197-3p, hsa-miR-26a-2-3p, hsa-miR-138-2-3p, hsa-miR-30c-1-3p, hsa-miR-668-3p, hsa-miR-26a-1-3p, hsa-miR-23b-3p, hsa-miR-186-3p, hsa-miR-424-3p

microRNA set: CTXN3
